Phenotype: Monochromacy
Species: Homo sapiens
Database: Human Phenotype Ontology gene annotations
Description: Complete color blindness, a complete inability to distinguish colors. Affected persons cannot perceive colors, but only shades of gray.
Identifier: HP:0007803
Synonyms: Complete achromatopsia
Parent terms: is a Color vision defect
Child terms with annotated genes: Achromatopsia (5); Cone monochromacy (2)

Genes with this phenotype in their diseases (8):
- ATF6 (activating transcription factor 6): Achromatopsia (ORPHA:49382, very frequent)
- CNGA3 (cyclic nucleotide gated channel subunit alpha 3): Achromatopsia (ORPHA:49382, very frequent)
- CNGB3 (cyclic nucleotide gated channel subunit beta 3): Achromatopsia (ORPHA:49382, very frequent); achromatopsia 3 (OMIM:262300)
- CNNM4 (cyclin and CBS domain divalent metal cation transport mediator 4): Jalili syndrome (OMIM:217080)
- GNAT2 (G protein subunit alpha transducin 2): Achromatopsia (ORPHA:49382, very frequent)
- PDE6C (phosphodiesterase 6C): Achromatopsia (ORPHA:49382, very frequent)
- PDE6H (phosphodiesterase 6H): Achromatopsia (ORPHA:49382, very frequent)
- RPGR (retinitis pigmentosa GTPase regulator): Achromatopsia (ORPHA:49382, very frequent)

Further genes annotated to more specific terms (3):
NBAS, OPN1LW, OPN1MW
